Transcription factor: NR1D1 (nuclear receptor subfamily 1 group D member 1)
Species: Homo sapiens
Database: TFLink, small-scale evidence

Targets (2):
- BMAL1 (basic helix-loop-helix ARNT like 1): inferred by curator [KEGG_via_DoRothEA, TRRUST]; PMID 29087512, 21881539, 27899662
- G6PC1 (glucose-6-phosphatase catalytic subunit 1): inferred by curator [IntAct_via_DoRothEA]; PMID 24311788, 24234451
